Bax
Mus musculus, miEAA, miRTarBase mature

microRNAs (3):
- mmu-miR-27a-3p
- mmu-miR-467a-5p
- mmu-miR-23a-3p
